phosphatidylinositol-5-phosphate binding
Dictyostelium discoideum, Gene Ontology annotations

Binding to phosphatidylinositol-5-phosphate, a derivative of phosphatidylinositol in which the inositol ring is phosphorylated at the 5' position.

Identifier: GO:0010314
Parent terms: is a anion binding; is a phosphatidylinositol phosphate binding
Aspect: molecular function
Evidence codes: IDA direct assay

Genes annotated directly (1):
- rpkA (G-protein-coupled receptor family protein): enables, IDA PMID:22073313
